abnormal interleukin-2 secretion
Mus musculus (genes given as human orthologs), Harmonizome dataset MPO Gene-Phenotype Associations

anomaly in the production or release of a soluble substance elaborated by antigen- or mitogen-stimulated T-cells which induces DNA synthesis in naive lymphocytes (Mammalian Phenotype Ontology, MP_0008686)

Link: http://www.informatics.jax.org/searches/Phat.cgi?id=MP:0008686
Set type: phenotype
Association: gene-phenotype associations from phenotyping studies of knockout mice
Measurement: association by various assays depending on phenotype

Genes (97):
- AHNAK (AHNAK nucleoprotein)
- AIRE (autoimmune regulator)
- ARHGEF6 (Rac/Cdc42 guanine nucleotide exchange factor 6)
- B3GNT6 (UDP-GlcNAc:betaGal beta-1,3-N-acetylglucosaminyltransferase 6)
- BCL2L1 (BCL2 like 1)
- BHLHE40 (basic helix-loop-helix family member e40)
- BHLHE41 (basic helix-loop-helix family member e41)
- BTLA (B and T lymphocyte associated)
- CACNB4 (calcium voltage-gated channel auxiliary subunit beta 4)
- CADM1 (cell adhesion molecule 1)
- CARD11 (caspase recruitment domain family member 11)
- CARMIL2 (capping protein regulator and myosin 1 linker 2)
- CBLB (Cbl proto-oncogene B)
- CCL5 (C-C motif chemokine ligand 5)
- CCR2 (C-C motif chemokine receptor 2)
- CD1D (CD1d molecule)
- CD28 (CD28 molecule)
- CD74 (CD74 molecule)
- CORO1A (coronin 1A)
- CTLA4 (cytotoxic T-lymphocyte associated protein 4)
- DBNL (drebrin like)
- DGKA (diacylglycerol kinase alpha)
- DGKZ (diacylglycerol kinase zeta)
- DMD (dystrophin)
- DTX1 (deltex E3 ubiquitin ligase 1)
- FAS (Fas cell surface death receptor)
- FCER1G (Fc epsilon receptor Ig)
- FPR2 (formyl peptide receptor 2)
- FYB1 (FYN binding protein 1)
- FYN (FYN proto-oncogene, Src family tyrosine kinase)
- GADD45B (growth arrest and DNA damage inducible beta)
- GNAI2 (G protein subunit alpha i2)
- GPR34 (G protein-coupled receptor 34)
- HIVEP3 (HIVEP zinc finger 3)
- HRH1 (histamine receptor H1)
- HSH2D (hematopoietic SH2 domain containing)
- IFNG (interferon gamma)
- IL12B (interleukin 12B)
- IL15RA (interleukin 15 receptor subunit alpha)
- IL1B (interleukin 1 beta)
- IL20RB (interleukin 20 receptor subunit beta)
- IL2RG (interleukin 2 receptor subunit gamma)
- ITGAX (integrin subunit alpha X)
- ITK (IL2 inducible T cell kinase)
- LAPTM5 (lysosomal protein transmembrane 5)
- LCP2 (lymphocyte cytosolic protein 2)
- LGALS1 (galectin 1)
- MALT1 (MALT1 paracaspase)
- MAP4K3 (mitogen-activated protein kinase kinase kinase kinase 3)
- MBP (myelin basic protein)
- MEFV (MEFV innate immunity regulator, pyrin)
- MGAT5 (alpha-1,6-mannosylglycoprotein 6-beta-N-acetylglucosaminyltransferase)
- MMP1 (matrix metallopeptidase 1)
- MOG (myelin oligodendrocyte glycoprotein)
- NDFIP1 (Nedd4 family interacting protein 1)
- NEDD4 (NEDD4 E3 ubiquitin protein ligase)
- NFATC1 (nuclear factor of activated T cells 1)
- NFKB1 (nuclear factor kappa B subunit 1)
- NFKB2 (nuclear factor kappa B subunit 2)
- NFKBID (NFKB inhibitor delta)
- NME2 (NME/NM23 nucleoside diphosphate kinase 2)
- ORAI1 (ORAI calcium release-activated calcium modulator 1)
- PDCD1LG2 (programmed cell death 1 ligand 2)
- PIK3CG (phosphatidylinositol-4,5-bisphosphate 3-kinase catalytic subunit gamma)
- POU2AF1 (POU class 2 homeobox associating factor 1)
- PPARG (peroxisome proliferator activated receptor gamma)
- PPIA (peptidylprolyl isomerase A)
- PPP3CA (protein phosphatase 3 catalytic subunit alpha)
- PRKCQ (protein kinase C theta)
- PRKD2 (protein kinase D2)
- PTPN22 (protein tyrosine phosphatase non-receptor type 22)
- RAP1A (RAP1A, member of RAS oncogene family)
- RASGRF2 (Ras protein specific guanine nucleotide releasing factor 2)
- RNF128 (ring finger protein 128)
- SASH3 (SAM and SH3 domain containing 3)
- SH2D2A (SH2 domain containing 2A)
- SIT1 (signaling threshold regulating transmembrane adaptor 1)
- SKAP1 (src kinase associated phosphoprotein 1)
- SOCS3 (suppressor of cytokine signaling 3)
- STAT6 (signal transducer and activator of transcription 6)
- STK17B (serine/threonine kinase 17b)
- STK4 (serine/threonine kinase 4)
- SUCNR1 (succinate receptor 1)
- TAX1BP1 (Tax1 binding protein 1)
- TESPA1 (thymocyte expressed, positive selection associated 1)
- TIPE2 (TNF alpha induced protein 8 like 2)
- TNFRSF18 (TNF receptor superfamily member 18)
- TNFRSF1B (TNF receptor superfamily member 1B)
- TNFRSF21 (TNF receptor superfamily member 21)
- TNFRSF9 (TNF receptor superfamily member 9)
- TNFSF10 (TNF superfamily member 10)
- TNFSF11 (TNF superfamily member 11)
- TNFSF14 (TNF superfamily member 14)
- TNFSF4 (TNF superfamily member 4)
- VAV1 (vav guanine nucleotide exchange factor 1)
- VIPR2 (vasoactive intestinal peptide receptor 2)
- ZAP70 (zeta chain of T cell receptor associated protein kinase 70)
